Extl2
Mus musculus, miEAA, NPInter mature

microRNAs (9):
mmu-miR-192-5p, mmu-miR-215-5p, mmu-miR-346-5p, mmu-miR-351-5p, mmu-miR-542-3p, mmu-miR-6240, mmu-miR-6367, mmu-miR-6394, mmu-miR-760-3p
